Organism: Rattus norvegicus
Source: Rat Genome Database disease ontology annotations
Evidence codes: ISO sequence orthology

Genes annotated directly (3):
- Ucp3 (uncoupling protein 3): ISO PMID:10935638
- Pcsk9 (proprotein convertase subtilisin/kexin type 9): ISO from ClinVar PMID:16554528
- Mttp (microsomal triglyceride transfer protein): ISO from ClinVar PMID:25741868

Disease: hypocholesteremia
A disease of metabolism characterized by resence of abnormally low (hypo-) levels of cholesterol in the blood (-emia).
Identifier: DOID:0061212
Synonyms: hypocholesterolemia
Parent terms: is a Dyslipidemias
